Disease: 46,XY sex reversal 6
Species: Rattus norvegicus
Database: Rat Genome Database disease ontology annotations
Description: A 46 XY sex reversal characterized by an XY karyotype, phenotypically female genitalia and failure to develop secondary sexual characteristics at puberty including menstruation that has material basis in heterozygous mutation in the MAP3K1 gene on chromosome 5q11.2.
Identifier: DOID:0111769
Synonyms: 46,XY GONADAL DYSGENESIS, PARTIAL OR COMPLETE, MAP3K1-RELATED; 46,XY sex reversal, type 6; MAP3K1-related 46,XY sex reversal, partial or complete; SRXY6
Parent terms: is a autosomal dominant disease; is a 46,XY complete gonadal dysgenesis
Evidence codes: ISO sequence orthology

Genes annotated directly (1):
- Map3k1 (mitogen-activated protein kinase kinase kinase 1): ISO from OMIM; ISO from ClinVar PMID:11242112
